bone
Mus musculus, Alliance of Genome Resources curated wild-type expression

Identifier: EMAPA:32782
Parent terms: part of skeleton
Child terms with annotated genes: sternum (171); hyoid (67); sternebra (5); vertebra (200); bone marrow (620); bone tissue (33); girdle bone (580); limb bone (1250); long bone (1449); periosteum (68); trabecular bone (15); craniocervical region bone (2378)
Aspect: anatomical structure
Further genes annotated only to more specific terms: 3269

Genes expressed here (464):
- Nin: (TS28, knock-in reporter) PMID:24194600
- Nup62: (TS28, knock-in reporter) PMID:24194600
- Shf: (TS28, knock-in reporter) PMID:24194600
- Creb3l1: (TS20, RNA in situ) PMID:11685542
- Col3a1: (TS28, RT-PCR) PMID:12874293
- Rin3: (TS28, knock-in reporter) PMID:24194600
- Nsun5: (TS28, knock-in reporter) PMID:24194600
- Usp22: (TS28, knock-in reporter) PMID:24194600
- Frem2: (TS28, RT-PCR) PMID:17462874
- Rpl6 (ribosomal protein L6): (TS28, northern) PMID:7537974
- Has2: (TS25, immunohistochemistry) PMID:24057227
- Ifi202b: (TS26, immunohistochemistry) PMID:18791844
- Furin (furin, paired basic amino acid cleaving enzyme): (TS28, knock-in reporter) PMID:24194600
- Ecm1: (TS26, immunohistochemistry) PMID:20138147
- Axin2: (TS28, knock-in reporter) PMID:24194600
- Akap10: (TS28, knock-in reporter) PMID:24194600
- Adamts7: (TS26, immunohistochemistry) PMID:19487464
- Uts2: (TS28, knock-in reporter) PMID:24194600
- Afg2a: (TS28, knock-in reporter) PMID:24194600
- Fgfbp1: (TS20, immunohistochemistry) PMID:11819092
- Ikzf3: (TS28, knock-in reporter) PMID:24194600
- Fras1: (TS28, RT-PCR) PMID:17462874
- Hivep3 (human immunodeficiency virus type I enhancer binding protein 3): (TS22, RNA in situ) PMID:12001065
- Adamts1: (TS25, northern) PMID:16061471
- Nxn: (TS28, knock-in reporter) PMID:24194600
- Vps39: (TS28, knock-in reporter) PMID:24194600
- Lgals3: (TS28, knock-in reporter) PMID:24194600; (TS22, RNA in situ) PMID:17203242
- Fbxo11: (TS28, knock-in reporter) PMID:24194600; (TS25, immunohistochemistry) PMID:17035249
- Nr1d1: (TS28, knock-in reporter) PMID:24194600
- Ihh: (TS28, RNA in situ) PMID:12135917; (TS27, RNA in situ) PMID:12135917
- Dkk1: (TS25, RNA in situ) PMID:16730481
- Vps9d1: (TS28, knock-in reporter) PMID:24194600
- Hoxa5: (TS22, RT-PCR) PMID:30242124; (TS20, RT-PCR) PMID:30242124; 1 more
- Klf7: (TS28, knock-in reporter) PMID:24194600
- Ift172: (TS28, knock-in reporter) PMID:24194600
- Sfrp1: (TS28, northern) PMID:18498122
- Arf4: (TS28, knock-in reporter) PMID:24194600
- Gabarapl2: (TS28, knock-in reporter) PMID:24194600
- Trappc2b: (TS28, knock-in reporter) PMID:24194600
- Dkk3: (TS22, RNA in situ) PMID:10570958
- Bglap2: (TS28, RT-PCR) PMID:8288580; (TS28, immunohistochemistry) PMID:16419031; 4 more
- Frmd4b (FERM domain containing 4B): (TS28, knock-in reporter) PMID:24194600
- Daam2: (TS28, knock-in reporter) PMID:24194600
- Efcab14: (TS28, knock-in reporter) PMID:24194600
- Lpp: (TS28, knock-in reporter) PMID:24194600
- Tfeb: (TS28, knock-in reporter) PMID:24194600
- Hey1: (TS23, RNA in situ) PMID:10403790
- Atp2a2: (TS28, knock-in reporter) PMID:24194600
- Lrrfip1: (TS28, knock-in reporter) PMID:24194600
- Polr2h: (TS28, knock-in reporter) PMID:24194600
- Rbms1: (TS28, knock-in reporter) PMID:24194600
- Rbl2: (TS28, knock-in reporter) PMID:24194600; (TS23, RNA in situ) PMID:9150384
- Sox9: (TS21, RNA in situ) PMID:37968388; (TS21, immunohistochemistry) PMID:28960679
- Igfbp7: (TS28, knock-in reporter) PMID:24194600
- Comt: (TS28, knock-in reporter) PMID:24194600
- Trp53: (TS28, knock-in reporter) PMID:24194600
- Ube2b: (TS28, knock-in reporter) PMID:24194600
- Pmpcb: (TS28, knock-in reporter) PMID:24194600
- Pard3: (TS28, knock-in reporter) PMID:24194600
- Comp: (TS28, RT-PCR) PMID:11052496; (TS26, immunohistochemistry) PMID:20138147
- Nedd4 (neural precursor cell expressed, developmentally down-regulated 4): (TS28, knock-in reporter) PMID:24194600
- Atg3: (TS28, knock-in reporter) PMID:24194600
- Edn2: (TS28, knock-in reporter) PMID:24194600
- Tmed3: (TS28, knock-in reporter) PMID:24194600
- Col4a5: (TS28, knock-in reporter) PMID:24194600
- Ppp4r2: (TS28, knock-in reporter) PMID:24194600
- Actr5 (ARP5 actin-related protein 5): (TS28, knock-in reporter) PMID:24194600
- Wdr1: (TS28, knock-in reporter) PMID:24194600
- Wbp1l: (TS28, knock-in reporter) PMID:24194600
- Crispld2: (TS28, knock-in reporter) PMID:24194600
- Boc: (TS28, knock-in reporter) PMID:24194600
- Dppa1: (TS28, knock-in reporter) PMID:24194600
- Pkd1: (TS28, knock-in reporter) PMID:24194600
- Cdc42: (TS28, knock-in reporter) PMID:24194600
- Col5a1: (TS28, RT-PCR) PMID:12874293; (TS28, RT-PCR) PMID:16728390
- Fam20c: (TS23, immunohistochemistry) PMID:20644212; (TS24, RNA in situ) PMID:20644212; 1 more
- Krt9: (TS28, knock-in reporter) PMID:24194600
- P3h1: (TS28, RT-PCR) PMID:19652424
- Pdgfrb (platelet derived growth factor receptor, beta polypeptide): (TS28, knock-in reporter) PMID:24194600
- Pak1: (TS28, knock-in reporter) PMID:24194600
- Hibadh: (TS28, knock-in reporter) PMID:24194600
- Lta4h: (TS28, knock-in reporter) PMID:24194600
- Nub1: (TS28, knock-in reporter) PMID:24194600
- Caskin1: (TS28, knock-in reporter) PMID:24194600
- Abca1: (TS28, knock-in reporter) PMID:24194600
- Fgf18 (fibroblast growth factor 18): (TS23, RNA in situ) PMID:9742123
- Gkap1: (TS28, knock-in reporter) PMID:24194600
- Trim3: (TS28, knock-in reporter) PMID:24194600
- Dcn: (TS28, northern) PMID:7961765
- Erc1: (TS28, knock-in reporter) PMID:24194600
- Snx3: (TS28, knock-in reporter) PMID:24194600
- Tgfbi: (TS20, RNA in situ) PMID:10913330; (TS23, RNA in situ) PMID:10913330
- Chic2: (TS28, knock-in reporter) PMID:24194600
- Aph1a: (TS28, knock-in reporter) PMID:24194600
- Fbln1: (TS25, northern) PMID:16061471
- Snai2: (TS23, knock-in reporter) PMID:12552634; (TS24, knock-in reporter) PMID:12552634; 1 more
- Tdg: (TS28, RNA in situ) PMID:9794235
- Fmod (fibromodulin): (TS22, RNA in situ) PMID:34321999
- Rbm34: (TS28, knock-in reporter) PMID:24194600
- Ncbp3: (TS28, knock-in reporter) PMID:24194600
- Nbr1: (TS28, knock-in reporter) PMID:24194600
- Fosb: (TS27, immunohistochemistry) PMID:8668344
- Tmtc3: (TS28, knock-in reporter) PMID:24194600
- Pigq: (TS28, knock-in reporter) PMID:24194600
- Cthrc1: (TS24, knock-in reporter) PMID:18779865; (TS28, northern) PMID:18779865
- Cd55: (TS28, knock-in reporter) PMID:24194600
- Btbd3: (TS28, knock-in reporter) PMID:24194600
- Ptn: (TS24, immunohistochemistry) PMID:7867507; (TS22, immunohistochemistry) PMID:7867507
- Tex2: (TS28, knock-in reporter) PMID:24194600
- Ptk7: (TS28, knock-in reporter) PMID:24194600
- Adamts18: (TS28, RT-PCR) PMID:27638769
- Plagl2: (TS22, RT-PCR) PMID:15585652
- Ift43: (TS28, knock-in reporter) PMID:24194600
- Btg3: (TS28, RT-PCR) PMID:19234306
- Trib2: (TS28, knock-in reporter) PMID:24194600
- Tspo2: (TS28, RNA in situ) PMID:19729679; (TS27, RNA in situ) PMID:19729679
- Slc25a1: (TS28, knock-in reporter) PMID:24194600
- Ino80d: (TS28, knock-in reporter) PMID:24194600
- Nusap1: (TS26, immunohistochemistry) PMID:20807801; (TS28, RT-PCR) PMID:20807801; 1 more
- Nnat: (TS28, northern) PMID:7556909
- Fndc5: (TS28, RT-PCR) PMID:34650969
- Map3k5: (TS25, immunohistochemistry) PMID:9367868
- Zfp395: (TS28, knock-in reporter) PMID:24194600
- Kifc3: (TS28, knock-in reporter) PMID:24194600
- Rln1: (TS28, knock-in reporter) PMID:24194600
- Sst: (TS28, knock-in reporter) PMID:24194600
- Arrdc2: (TS28, knock-in reporter) PMID:24194600
- Rcn3: (TS28, knock-in reporter) PMID:24194600
- Kcnj15: (TS22, RNA in situ) PMID:10906485
- Dst: (TS28, knock-in reporter) PMID:24194600
- C1qtnf2: (TS28, knock-in reporter) PMID:24194600
- Fosl2: (TS27, RNA in situ) PMID:7700631; (TS24, RNA in situ) PMID:7700631; 3 more
- Fmnl3: (TS28, knock-in reporter) PMID:24194600
- Flnb: (TS27, western) PMID:28175289
- Pmepa1: (TS28, knock-in reporter) PMID:24194600
- Zbtb43: (TS28, knock-in reporter) PMID:24194600
- Zscan21 (zinc finger and SCAN domain containing 21): (TS28, knock-in reporter) PMID:24194600
- Gba1: (TS27, RNA in situ) PMID:11749048
- Ctnnbip1: (TS28, knock-in reporter) PMID:24194600
- Tyms: (TS28, knock-in reporter) PMID:24194600
- Eif4h: (TS28, knock-in reporter) PMID:24194600
- Tcf21 (transcription factor 21): (TS28, northern) PMID:9545526
- Ccnt2 (cyclin T2): (TS28, knock-in reporter) PMID:24194600
- Lpcat1: (TS28, knock-in reporter) PMID:24194600
- Ift140 (intraflagellar transport 140): (TS28, RT-PCR) PMID:31238004
- Usp3: (TS28, knock-in reporter) PMID:24194600
- Pptc7: (TS28, knock-in reporter) PMID:24194600
- Atn1: (TS28, knock-in reporter) PMID:24194600
- Pthlh: (TS27, RNA in situ) PMID:12135917; (TS23, RNA in situ) PMID:8895385; 1 more
- Fstl1: (TS28, knock-in reporter) PMID:24194600
- Pde8a: (TS28, knock-in reporter) PMID:24194600
- Alg14: (TS28, knock-in reporter) PMID:24194600
- Nobox: (TS28, knock-in reporter) PMID:24194600
- Pigo: (TS28, knock-in reporter) PMID:24194600
- Thbs2: (TS26, RNA in situ) PMID:8400410; (TS28, immunohistochemistry) PMID:9705966
- Timp1 (tissue inhibitor of metalloproteinase 1): (TS28, northern) PMID:9013889; (TS28, northern) PMID:9285822
- Egln3: (TS28, knock-in reporter) PMID:24194600
- Adamts10 (ADAM metallopeptidase with thrombospondin type 1 motif 10): (TS25, RNA in situ) PMID:15355968
- Osmr: (TS27, RNA in situ) PMID:12049776
- Timp3: (TS28, northern) PMID:9013889; (TS28, northern) PMID:9285822
- Rnaset2b: (TS28, knock-in reporter) PMID:24194600
- Mat2a: (TS28, knock-in reporter) PMID:24194600
- Adamtsl5: (TS28, western) PMID:23010571
- Ano5: (TS28, immunohistochemistry) PMID:17418107
- Nanog: (TS28, RT-PCR) PMID:15108323
- Itga2 (integrin alpha 2): (TS26, immunohistochemistry) PMID:7521231
- Rtraf: (TS28, knock-in reporter) PMID:24194600
- Gnao1: (TS28, knock-in reporter) PMID:24194600
- Tnfrsf1a: (TS28, knock-in reporter) PMID:24194600
- Fkbp10: (TS28, knock-in reporter) PMID:24777781
- Rabac1: (TS28, knock-in reporter) PMID:24194600
- Sort1: (TS28, knock-in reporter) PMID:24194600
- Bag3: (TS28, knock-in reporter) PMID:24194600
- Mmp16: (TS28, knock-in reporter) PMID:24194600
- Bglap (bone gamma carboxyglutamate protein): (TS28, RNA in situ) PMID:12369786; (TS24, immunohistochemistry) PMID:16419031; 4 more
- Rnf10: (TS28, knock-in reporter) PMID:24194600
- Nr3c1: (TS28, RT-PCR) PMID:30698747
- Dennd2d: (TS28, knock-in reporter) PMID:24194600
- Sparc: (TS27, RNA in situ) PMID:2440898; (TS24, immunohistochemistry) PMID:16419031; 2 more
- Atp5mk: (TS28, knock-in reporter) PMID:24194600
- Cd2ap: (TS25, immunohistochemistry) PMID:18177421; (TS28, immunohistochemistry) PMID:18177421
- Zfp422: (TS28, northern) PMID:12489153
- Sart1: (TS28, knock-in reporter) PMID:24194600
- Eaf1: (TS28, knock-in reporter) PMID:24194600
- Dhx16: (TS28, knock-in reporter) PMID:24194600
- Slk: (TS22, knock-in reporter) PMID:24868594
- Ebf3: (TS26, RT-PCR) PMID:24786561
- Ap3s2: (TS28, knock-in reporter) PMID:24194600
- Smim11: (TS28, knock-in reporter) PMID:24194600
- Sparcl1: (TS24, RNA in situ) PMID:9199668; (TS21, RNA in situ) PMID:9199668
- C1qtnf3: (TS28, knock-in reporter) PMID:24194600
- Ap4e1: (TS28, knock-in reporter) PMID:24194600
- Rpl7l1: (TS28, knock-in reporter) PMID:24194600
- Itgb8: (TS28, knock-in reporter) PMID:24194600
- Flna: (TS27, western) PMID:28175289
- Btrc: (TS28, knock-in reporter) PMID:24194600
- Notch1: (TS28, knock-in reporter) PMID:24194600
- Ikzf5: (TS28, knock-in reporter) PMID:24194600
- Ube2j1: (TS28, knock-in reporter) PMID:24194600
- Drc8: (TS28, knock-in reporter) PMID:24194600
- Anapc13: (TS28, knock-in reporter) PMID:24194600
- Smurf1: (TS28, knock-in reporter) PMID:24194600
- Ano6: (TS24, RNA in situ) PMID:22936354; (TS22, RNA in situ) PMID:22936354; 1 more
- Arglu1 (arginine and glutamate rich 1): (TS28, RT-PCR) PMID:30698747
- Rer1: (TS28, knock-in reporter) PMID:24194600
- Ppp2cb: (TS28, knock-in reporter) PMID:24194600
- Tspan11: (TS28, knock-in reporter) PMID:24194600
- Ube3c: (TS28, knock-in reporter) PMID:24194600
- Aldoa: (TS28, knock-in reporter) PMID:24194600
- Mki67: (TS26, immunohistochemistry) PMID:20807801
- Fgf9: (TS28, knock-in reporter) PMID:24194600
- Mir23a: (TS21, RT-PCR) PMID:30242124; (TS22, RT-PCR) PMID:30242124; 1 more
- Chn1: (TS28, knock-in reporter) PMID:24194600
- Apln: (TS28, knock-in reporter) PMID:24194600
- Oprk1: (TS25, RNA in situ) PMID:9502813
- Dctn2: (TS28, knock-in reporter) PMID:24194600
- Pdpn: (TS28, knock-in reporter) PMID:24194600
- Mtfr2: (TS28, RT-PCR) PMID:20568109
- Dnase1l2: (TS28, knock-in reporter) PMID:24194600
- Rab4a: (TS28, knock-in reporter) PMID:24194600
- Asb8: (TS28, knock-in reporter) PMID:24194600
- Cd34: (TS21, immunohistochemistry) PMID:7528578
- Akap7: (TS28, knock-in reporter) PMID:24194600
- Kif2c: (TS28, knock-in reporter) PMID:24194600
- Btbd1: (TS28, knock-in reporter) PMID:24194600
- Cct4: (TS28, knock-in reporter) PMID:24194600
- Nisch: (TS28, knock-in reporter) PMID:24194600
- P2rx4: (TS28, knock-in reporter) PMID:24194600
- Cldn12: (TS28, knock-in reporter) PMID:24194600
- Ube2g1: (TS28, knock-in reporter) PMID:24194600
- Ppp1r26: (TS28, knock-in reporter) PMID:24194600
- Lamc1: (TS25, immunohistochemistry) PMID:11827796
- Raf1: (TS28, northern) PMID:1690378
- Edar: (TS28, knock-in reporter) PMID:24194600
- Sirpa: (TS28, knock-in reporter) PMID:24194600
- Mpv17l2: (TS28, knock-in reporter) PMID:24194600
- Vamp8: (TS28, knock-in reporter) PMID:24194600
- Col1a1: (TS28, RNA in situ) PMID:1879336; (TS22, RNA in situ) PMID:8702912
- Flywch1: (TS28, knock-in reporter) PMID:24194600
- Zfp119a: (TS28, knock-in reporter) PMID:24194600
- Spp1: (TS28, knock-in reporter) PMID:24194600; (TS22, RNA in situ) PMID:12033735; 2 more
- Tor1aip1: (TS28, knock-in reporter) PMID:24194600
- Cck: (TS28, knock-in reporter) PMID:24194600
- Hnrnpab: (TS28, knock-in reporter) PMID:24194600
- Col24a1: (TS28, RT-PCR) PMID:12874293
- Hbb-bh2: (TS28, knock-in reporter) PMID:24194600
- Pom121: (TS28, knock-in reporter) PMID:24194600
- Emc8: (TS28, knock-in reporter) PMID:24194600
- Zbtb5: (TS28, knock-in reporter) PMID:24194600
- Pawr: (TS28, knock-in reporter) PMID:24194600
- Bcl7b: (TS28, knock-in reporter) PMID:24194600
- Alg2: (TS28, knock-in reporter) PMID:24194600
- Trim59: (TS28, knock-in reporter) PMID:24194600
- Map7: (TS28, western) PMID:9745708; (TS28, northern) PMID:9745708
- Tmco6: (TS28, knock-in reporter) PMID:24194600
- Nr2c2: (TS28, knock-in reporter) PMID:24194600
- Desi2: (TS26, immunohistochemistry) PMID:23567336
- Amelx: (TS22, immunohistochemistry) PMID:19097165; (TS26, immunohistochemistry) PMID:19097165; 3 more
- Usp14: (TS28, knock-in reporter) PMID:24194600
- Krit1: (TS24, RNA in situ) PMID:12204286
- Il1rl1: (TS25, immunohistochemistry) PMID:7883081
- Taf6: (TS28, knock-in reporter) PMID:24194600
- Ep400 (E1A binding protein p400): (TS28, knock-in reporter) PMID:24194600
- Ppt2: (TS28, knock-in reporter) PMID:24194600
- Nudt5: (TS28, knock-in reporter) PMID:24194600
- Adar: (TS28, knock-in reporter) PMID:24194600
- Psmd5: (TS28, knock-in reporter) PMID:24194600
- Wnt1: (TS22, RT-PCR) PMID:23499309
- Chtf18: (TS28, knock-in reporter) PMID:24194600
- Fam13b: (TS28, knock-in reporter) PMID:24194600
- Tbc1d1: (TS28, knock-in reporter) PMID:24194600
- Nol4l: (TS28, knock-in reporter) PMID:24194600
- Tatdn2: (TS28, knock-in reporter) PMID:24194600
- Epas1: (TS28, knock-in reporter) PMID:24194600
- Pcnx3: (TS28, knock-in reporter) PMID:24194600
- Calu: (TS20, RNA in situ) PMID:22178608
- Dhx40: (TS28, knock-in reporter) PMID:24194600
- Slc22a8 (solute carrier family 22 (organic anion transporter), member 8): (TS25, RNA in situ) PMID:10087192
- Ash2l: (TS28, knock-in reporter) PMID:24194600
- Has3: (TS25, immunohistochemistry) PMID:24057227
- Rxra: (TS28, northern) PMID:9241280
- Emg1: (TS28, knock-in reporter) PMID:24194600
- Dclk1: (TS27, RT-PCR) PMID:23918955
- Ankk1 (ankyrin repeat and kinase domain containing 1): (TS28, western) PMID:19853839
- Strn4: (TS28, knock-in reporter) PMID:24194600
- Trib1: (TS28, knock-in reporter) PMID:24194600
- Ceacam1: (TS27, RNA in situ) PMID:2133556
- Retreg1: (TS28, northern) PMID:19838196
- Tnpo2: (TS28, knock-in reporter) PMID:24194600
- Katnb1: (TS28, knock-in reporter) PMID:24194600
- Trpm7: (TS28, knock-in reporter) PMID:24194600
- Gal: (TS28, knock-in reporter) PMID:24194600
- Tmem129: (TS28, knock-in reporter) PMID:24194600
- Izumo1r: (TS28, knock-in reporter) PMID:24194600
- Il33: (TS25, immunohistochemistry) PMID:24076135; (TS26, immunohistochemistry) PMID:24076135
- Slc7a2: (TS28, knock-in reporter) PMID:24194600
- Ric8b: (TS28, knock-in reporter) PMID:24194600
- Snx18: (TS28, knock-in reporter) PMID:24194600
- Retreg2: (TS28, northern) PMID:19838196
- Chpt1: (TS28, knock-in reporter) PMID:24194600
- Kars1: (TS28, knock-in reporter) PMID:24194600
- Chlsn: (TS28, knock-in reporter) PMID:24194600
- Tgm3: (TS28, knock-in reporter) PMID:24194600
- Pon2 (paraoxonase 2): (TS28, knock-in reporter) PMID:24194600
- Ucp1: (TS28, knock-in reporter) PMID:24194600
- Polr1g: (TS28, knock-in reporter) PMID:24194600
- Ibsp: (TS28, immunohistochemistry) PMID:16419031; (TS24, immunohistochemistry) PMID:16419031; 3 more
- Dnmt1: (TS28, RNA in situ) PMID:9794235
- Bmp4: (TS28, knock-in reporter) PMID:24194600
- Ecrg4: (TS26, RNA in situ) PMID:17284679
- Rab27b: (TS28, knock-in reporter) PMID:24194600
- Sod1: (TS26, immunohistochemistry) PMID:18716442; (TS24, immunohistochemistry) PMID:18716442
- Ginm1: (TS28, knock-in reporter) PMID:24194600
- Synrg: (TS28, knock-in reporter) PMID:24194600
- Tiprl: (TS28, knock-in reporter) PMID:24194600
- Nsdhl: (TS27, RT-PCR) PMID:10369263
- Ptpru: (TS24, RNA in situ) PMID:9510027
- Gna13: (TS28, knock-in reporter) PMID:24194600
- Ubxn7: (TS28, knock-in reporter) PMID:24194600
- Stk26: (TS28, knock-in reporter) PMID:24194600
- Ing1: (TS24, RNA in situ) PMID:10542254; (TS26, RNA in situ) PMID:10542254
- Gjc1: (TS28, knock-in reporter) PMID:24194600
- Polr1a: (TS28, knock-in reporter) PMID:24194600
- Frem1: (TS28, RT-PCR) PMID:17462874
- Srsf11: (TS28, knock-in reporter) PMID:24194600
- Mpo: (TS28, knock-in reporter) PMID:24194600
- Mir24-2: (TS22, RT-PCR) PMID:30242124; (TS21, RT-PCR) PMID:30242124; 1 more
- Chd9: (TS24, immunohistochemistry) PMID:16419031; (TS28, immunohistochemistry) PMID:16419031
- Lypla1: (TS28, knock-in reporter) PMID:24194600
- Ostm1: (TS28, RNA in situ) PMID:12627228
- Dnajc16: (TS28, knock-in reporter) PMID:24194600
- Pink1: (TS28, knock-in reporter) PMID:24194600
- Tulp3: (TS28, knock-in reporter) PMID:24194600
- Map3k7: (TS28, knock-in reporter) PMID:24194600
- Ndrg4: (TS28, knock-in reporter) PMID:24194600
- Emc6 (ER membrane protein complex subunit 6): (TS28, knock-in reporter) PMID:24194600
- Prkab1: (TS28, knock-in reporter) PMID:24194600
- Dse: (TS28, knock-in reporter) PMID:24194600
- Chd4: (TS28, knock-in reporter) PMID:24194600
- Col13a1: (TS28, knock-in reporter) PMID:24194600
- Arhgef11: (TS28, knock-in reporter) PMID:24194600
- Igf2r: (TS25, knock-in reporter) PMID:9076684; (TS21, knock-in reporter) PMID:9076684
- Ap1ar (adaptor-related protein complex 1 associated regulatory protein): (TS28, knock-in reporter) PMID:24194600
- Ccnb1 (cyclin B1): (TS28, knock-in reporter) PMID:24194600
- Hoxa11: (TS21, RT-PCR) PMID:30242124; (TS22, RT-PCR) PMID:30242124; 1 more
- Galp: (TS28, knock-in reporter) PMID:24194600
- Dlk1: (TS20, immunohistochemistry) PMID:29499415
- Ywhae: (TS23, RNA in situ) PMID:7750640
- Zfp449: (TS28, RT-PCR) PMID:25546433
- Kcnj2: (TS21, RNA in situ) PMID:37968388
- Junb: (TS28, knock-in reporter) PMID:24194600
- Rab23 (RAB23, member RAS oncogene family): (TS28, knock-in reporter) PMID:24194600
- Ckap4: (TS28, knock-in reporter) PMID:24194600
- Lifr (LIF receptor alpha): (TS28, knock-in reporter) PMID:24194600
- Odad1: (TS28, knock-in reporter) PMID:24194600
- Smad3: (TS22, RNA in situ) PMID:11231077
- Atp6v0a4: (TS28, knock-in reporter) PMID:24194600
- P3h3: (TS28, RT-PCR) PMID:19652424
- Ddrgk1: (TS28, knock-in reporter) PMID:24194600
- Col1a2: (TS28, RT-PCR) PMID:12874293; (TS28, knock-in reporter) PMID:24194600
- Angptl3 (angiopoietin-like 3): (TS28, knock-in reporter) PMID:24194600
- Clu: (TS26, RNA in situ) PMID:8354695; (TS24, RNA in situ) PMID:8354695; 1 more
- Vegfb: (TS22, RNA in situ) PMID:10340753; (TS25, immunohistochemistry) PMID:10340753; 3 more
- Col23a1: (TS28, RT-PCR) PMID:16728390
- Mogs: (TS28, knock-in reporter) PMID:24194600
- Rab11fip5: (TS28, knock-in reporter) PMID:24194600
- Nptn: (TS28, knock-in reporter) PMID:24194600
- Zfyve21: (TS28, knock-in reporter) PMID:24194600
- Runx2: (TS28, northern) PMID:9182762; (TS27, RNA in situ) PMID:12135917; 1 more
- Map3k12: (TS28, knock-in reporter) PMID:24194600
- Tpcn2: (TS28, knock-in reporter) PMID:24194600
- Ifngr1: (TS22, RNA in situ) PMID:8182339
- Bcl3: (TS28, knock-in reporter) PMID:24194600
- Dbn1 (drebrin 1): (TS28, knock-in reporter) PMID:24194600
- Atl2: (TS28, knock-in reporter) PMID:24194600
- Mmp9: (TS21, RNA in situ) PMID:8563023
- Rexo2: (TS28, knock-in reporter) PMID:24194600
- Sdc4 (syndecan 4): (TS28, knock-in reporter) PMID:24194600
- Bgn (biglycan): (TS28, northern) PMID:8595907
- Nsd3: (TS28, knock-in reporter) PMID:24194600
- Gpx3: (TS28, knock-in reporter) PMID:24194600
- Penk: (TS28, knock-in reporter) PMID:24194600
- Aqp1 (aquaporin 1): (TS28, knock-in reporter) PMID:24194600
- Abhd8: (TS28, knock-in reporter) PMID:24194600
- Gpr137b: (TS28, knock-in reporter) PMID:24194600
- Ptgs1: (TS26, western) PMID:20236942
- Adcyap1r1: (TS28, knock-in reporter) PMID:24194600
- Serpinf1: (TS28, knock-in reporter) PMID:24194600
- Exosc8 (exosome component 8): (TS28, knock-in reporter) PMID:24194600
- Ctdsp1: (TS28, knock-in reporter) PMID:24194600
- Bmp1: (TS23, RNA in situ) PMID:7798260; (TS25, RNA in situ) PMID:7798260
- Ahr: (TS24, immunohistochemistry) PMID:8589437; (TS23, immunohistochemistry) PMID:8589437
- Retreg3: (TS28, northern) PMID:19838196
- Lrrk1: (TS28, knock-in reporter) PMID:24194600
- Mir27a: (TS20, RT-PCR) PMID:30242124; (TS21, RT-PCR) PMID:30242124; 1 more
- Timp2: (TS28, northern) PMID:9285822; (TS28, northern) PMID:9013889
- Cul4a: (TS28, knock-in reporter) PMID:24194600
- Trpc5: (TS28, knock-in reporter) PMID:24194600
- P3h2: (TS28, RT-PCR) PMID:19652424
- Slc9d1: (TS28, knock-in reporter) PMID:24194600
- Ddx39a: (TS28, knock-in reporter) PMID:24194600
- Sars1 (seryl-tRNA synthetase 1): (TS28, knock-in reporter) PMID:24194600
- Thada (thyroid adenoma associated): (TS28, knock-in reporter) PMID:24194600
- Zfp609: (TS28, knock-in reporter) PMID:24194600
- Clspn: (TS28, knock-in reporter) PMID:24194600
- Acp5: (TS26, RNA in situ) PMID:10853965
- Septin5: (TS28, knock-in reporter) PMID:24194600
- Rufy3: (TS28, knock-in reporter) PMID:24194600
- Slc2a2: (TS28, knock-in reporter) PMID:24194600
- Abca3: (TS28, knock-in reporter) PMID:24194600
- Runx1: (TS28, knock-in reporter) PMID:12811823
- Psmf1: (TS28, knock-in reporter) PMID:24194600
- Rnf186: (TS28, knock-in reporter) PMID:24194600
- Arf1: (TS28, knock-in reporter) PMID:24194600
- Acap1: (TS28, knock-in reporter) PMID:24194600
- Rrm1: (TS28, knock-in reporter) PMID:24194600
- Il6st: (TS28, knock-in reporter) PMID:24194600
- Vegfa: (TS26, RNA in situ) PMID:10495271
- Zfp871: (TS28, knock-in reporter) PMID:24194600
- Tnxb: (TS28, knock-in reporter) PMID:24194600
- Ahnak: (TS28, knock-in reporter) PMID:24194600
- Ostn: (TS21, RNA in situ) PMID:14523025
- Klhdc2: (TS28, knock-in reporter) PMID:24194600
- Cyp4f16: (TS28, knock-in reporter) PMID:24194600
- Thbs3: (TS26, immunohistochemistry) PMID:8288588
- Npsr1: (TS28, knock-in reporter) PMID:24194600
- Ptprv: (TS28, northern) PMID:15042706
- Zfp64: (TS26, RNA in situ) PMID:18430783; (TS28, RT-PCR) PMID:18430783; 1 more
- Col10a1: (TS21, immunohistochemistry) PMID:32374679; (TS23, immunohistochemistry) PMID:32374679
- Srprb: (TS28, knock-in reporter) PMID:24194600
- Rpl29: (TS26, RNA in situ) PMID:10964519
- Ptms: (TS28, knock-in reporter) PMID:24194600
- Ubp1: (TS28, knock-in reporter) PMID:24194600
- Vwa2: (TS27, immunohistochemistry) PMID:14506275; (TS27, RNA in situ) PMID:14506275
- Sod3: (TS26, RNA in situ) PMID:21156216
- Primpol: (TS28, knock-in reporter) PMID:24194600
- Clec2d: (TS27, RNA in situ) PMID:11278931
- G3bp1: (TS28, knock-in reporter) PMID:24194600
- Hbq1a: (TS28, knock-in reporter) PMID:24194600
- Cbln3: (TS28, knock-in reporter) PMID:24194600
- Mpp2: (TS28, knock-in reporter) PMID:24194600
- AI837181 (expressed sequence AI837181): (TS28, knock-in reporter) PMID:24194600
- Zfp207: (TS28, knock-in reporter) PMID:24194600
- Pde4dip (phosphodiesterase 4D interacting protein (myomegalin)): (TS28, knock-in reporter) PMID:24194600
- Dnajc18: (TS28, knock-in reporter) PMID:24194600
- Usp38: (TS28, knock-in reporter) PMID:24194600
- Araf: (TS28, northern) PMID:1690378
- Atf2: (TS28, knock-in reporter) PMID:24194600
- Bbox1: (TS28, knock-in reporter) PMID:24194600
- Mthfd2: (TS28, knock-in reporter) PMID:24194600
- Atp13a2: (TS28, knock-in reporter) PMID:24194600
- Lepr: (TS28, knock-in reporter) PMID:24194600; (TS26, RNA in situ) PMID:10711499
- Camk1: (TS28, knock-in reporter) PMID:24194600
- Orai1: (TS28, knock-in reporter) PMID:24194600
- Gdf11: (TS28, knock-in reporter) PMID:24194600
- Commd9: (TS28, knock-in reporter) PMID:24194600
- Sorl1: (TS28, knock-in reporter) PMID:24194600
- Trim39: (TS28, knock-in reporter) PMID:24194600
- Mtch2: (TS28, knock-in reporter) PMID:24194600
- Gtf2ird1: (TS27, knock-in reporter) PMID:17239664
- Gfpt1: (TS28, knock-in reporter) PMID:24194600
- Slc35d1: (TS28, knock-in reporter) PMID:24194600
- Col6a4: (TS28, RT-PCR) PMID:21057832
- Pnck: (TS22, RNA in situ) PMID:10673339
